# regulation of apoptotic signaling pathway (GO:2001233)

Organism: Drosophila melanogaster
Source: FlyEnrichr library GO Biological Process GeneRIF
Set type: genes linked to the term through PubMed papers that mention both

Genes (17):
- Egfr (Epidermal growth factor receptor)
- slpr (slipper)
- bsk (basket)
- if (inflated)
- p38b (p38b MAP kinase)
- OSCP1 (Organic solute carrier partner 1)
- ck (crinkled)
- scb (scab)
- Diap2 (Death-associated inhibitor of apoptosis 2)
- PGRP-LF (Peptidoglycan recognition protein LF)
- Rbf (Retinoblastoma-family protein)
- Diap1 (Death-associated inhibitor of apoptosis 1)
- upd1 (unpaired 1)
- Nop60B (Nucleolar protein at 60B)
- RNaseZ (Ribonuclease Z)
- Dronc (Death regulator Nedd2-like caspase)
- Traf4 (TNF-receptor-associated factor 4)
